CXCR1 chemokine receptor binding
Homo sapiens, Gene Ontology annotations

Binding to a CXCR1 chemokine receptor.

Identifier: GO:0045237
Parent terms: is a interleukin-8 receptor binding
Aspect: molecular function
Evidence codes: IPI physical interaction

Genes annotated directly (1):
- CX3CL1 (C-X3-C motif chemokine ligand 1): enables, IPI with UniProtKB:Q9Z0D9 (part of cell adhesion) PMID:10187784
